GO term: male meiosis chromosome separation
Species: Mus musculus
Database: Gene Ontology annotations
Description: The process in which paired chromosomes are physically detached from each other during male meiosis.
Identifier: GO:0051308
Synonyms: chromosome separation during male meiosis; male meiosis chromosome resolution
Parent terms: is a male meiosis chromosome segregation; is a meiotic chromosome separation
Aspect: biological process
Evidence codes: IBA biological aspect of ancestor; IMP mutant phenotype

Genes annotated directly (1):
- M1ap (meiosis 1 associated protein): involved in, IMP PMID:23269666; IBA
